# GO0000733 dna strand renaturation

Organism: Homo sapiens
Source: miEAA, miRWalk GO mature

microRNAs (35):
hsa-miR-30a-5p hsa-miR-612 hsa-let-7b-5p hsa-miR-324-5p hsa-miR-10b-5p hsa-miR-92a-3p hsa-miR-215-5p hsa-miR-214-3p hsa-miR-222-3p hsa-miR-125a-5p hsa-miR-193b-3p hsa-miR-608 hsa-miR-16-5p hsa-miR-25-3p hsa-miR-380-5p hsa-miR-150-5p hsa-miR-192-5p hsa-miR-30d-5p hsa-miR-221-3p hsa-miR-1285-3p hsa-miR-605-5p hsa-miR-15a-5p hsa-miR-27a-3p hsa-miR-148b-3p hsa-miR-454-3p
hsa-miR-296-3p hsa-miR-34a-5p hsa-miR-125b-5p hsa-miR-9-5p hsa-miR-485-5p hsa-miR-146a-5p hsa-miR-615-3p hsa-miR-504-5p hsa-miR-26b-5p hsa-miR-1-3p
